Organism: Macaca mulatta
Source: Gene Ontology annotations
Aspect: molecular function
Evidence codes: IBA biological aspect of ancestor; IEA electronic annotation

Genes annotated directly (2):
- IDH1: enables, IEA; IBA
- IDH2: enables, IEA; IBA

GO term: isocitrate dehydrogenase (NADP+) activity
Catalysis of the reaction: isocitrate + NADP+ = 2-oxoglutarate + CO2 + NADPH.
Identifier: GO:0004450
Synonyms: isocitrate (NADP) dehydrogenase activity; isocitrate (nicotinamide adenine dinucleotide phosphate) dehydrogenase activity; isocitrate dehydrogenase (NADP) activity; isocitrate dehydrogenase (NADP-dependent) activity; isocitrate:NADP+ oxidoreductase (decarboxylating); NADP isocitric dehydrogenase activity
Parent terms: is a isocitrate dehydrogenase [NAD(P)+] activity
